Disease: hyperargininemia
Species: Saccharomyces cerevisiae S288C
Database: Alliance of Genome Resources disease annotations
Description: An urea cycle disorder that involves arginase deficiency resulting in elevated levels of plasma arginine.
Identifier: DOID:9278
Synonyms: ARG1 deficiencies; ARG1 deficiency; arginase deficiencies; Arginase Deficiency; arginase deficiency disease; arginase deficiency diseases
Parent terms: is a urea cycle disorder
Evidence codes: IEA electronic annotation

Associated genes (1):
- CAR1 (arginase): implicated via orthology, IEA based on ARG1 (Hsa); IEA based on ARG1 (Hsa), Arg (Dme), Arg1 (Mmu), argn-1 (Cel)
